Organism: Homo sapiens
Source: Alliance of Genome Resources disease annotations
Evidence codes: IAGP association of genotype and phenotype

Associated genes (1):
- PRG4 (proteoglycan 4): implicated, IAGP

Disease: camptodactyly-arthropathy-coxa vara-pericarditis syndrome
A syndrome that is characterized by congenital or early-onset camptodactyly, noninflammatory arthropathy with synovial hyperplasia and in some patients progressive coxa vara deformity, and/or noninflammatory pericardial or pleural effusion that has material basis in autosomal recessive inheritance of homozygous mutation in the proteoglycan 4 gene (PRG4) on chromosome 1q31.
Identifier: DOID:0090127
Synonyms: arthropathy camptodactyly syndrome; CACP; CACP syndrome; camptodactyly arthropathy pericarditis syndrome; CAP syndrome; congenital familial hypertrophic synovitis
Parent terms: is a autosomal recessive disease; is a neurogenic arthropathy; is a syndrome; is a synovitis; is a Congenital Hand Deformities; is a Coxa Vara
